metanephric glomerulus vasculature development
Gallus gallus, Gene Ontology annotations

The biological process whose specific outcome is the progression of a metanephric glomerulus vasculature from an initial condition to its mature state. This process begins with the formation of the metanephric glomerulus vasculature and ends with the mature structure. The metanephric glomerulus vasculature is composed of the tubule structures that carry blood or lymph in the metanephric glomerulus.

Identifier: GO:0072239
Parent terms: is a glomerulus vasculature development; part of metanephric glomerulus development
Child terms with annotated genes: metanephric glomerular mesangium development (2); metanephric glomerulus vasculature morphogenesis (2)
Aspect: biological process
Evidence codes: IEA electronic annotation

Genes annotated directly (2):
- AQP1 (aquaporin 1): involved in, IEA
- OSR1 (odd-skipped related transciption factor 1): involved in, IEA

Further genes annotated to more specific terms (3):
PDGFRB, TCF21, CD34
